A549
Homo sapiens, Harmonizome dataset CCLE Cell Line Gene CNV Profiles

Human lung carcinoma established from an explanted lung tumor which was removed from a 58-year-old Caucasian man in 1972; cells were described to induce tumors in athymic mice and to synthesize lecithin. (BRENDA Tissue and Enzyme Source Ontology, BTO_0000018)

Set type: cell line
Association: gene-cell line associations by copy number variation of gene across cell lines
Measurement: copy number variation by microarray

High copy number (461):
DACH2 GYG2 SPATA31C1 DNAH14 HERC2P2 B9D2 EXOSC5 TMEM91 CXCL17 CNFN LIPE CIC PAFAH1B3 PRR19 TMEM145 MEGF8 CYP2A13 CYP2F1 CYP2G1P PSG7 PSG11 B3GNT8 BCKDHA ERICH4 DMAC2
CEACAM7 GSK3A ERF ZNF526 ZNF574 GRIK5 MIR4323 LOC100505622 DEDD2 POU2F2 RPS19 ARHGEF1 DMRTC2 CD79A LYPD4 ATP1A3 RABAC1 AXL HNRNPUL1 CCDC97 TGFB1 CYP2S1 NUTM2A-AS1 CEACAM1 CEACAM8
CYP2B6 PSG6 SNX29P2 ADAM28 CEACAM5 RAB4B-EGLN2 EGLN2 MIA MIA-RAB4B RAB4B PSG3 PTK2 NUMBL COQ8B ACTMAP ITPKC SNRPA PSG1 CEACAM3 CEACAM21 CEACAM4 BIN1 CYP2A6 CEACAM6 CYP2B7P
THSD4 PCAT19 SPATA31A6 LMCD1-AS1 PSG8 BLVRB CYP2A7 SERTAD3 LTBP4 LINC00662 ZNF829 SERTAD1 HIPK4 PRX PLD3 DEFA1 DEFA1B SHKBP1 LRFN3 TYROBP HCST APLP1 NPHS1 KIRREL2 NFKBID
ZNF345 C19orf47 MIR641 CCNP TTC9B AKT2 CLIP3 ALKBH6 SDHAF1 SYNE4 ARHGAP33 ZNF567 ZNF790-AS1 ZNF790 LOC728752 ZNF260 FFAR3 PRODH2 ZNF146 ZNF565 ZNF568 SPTBN4 MAP3K10 PSENEN IGFLR1
PROSER3 LIN37 U2AF1L4 HSPB6 COX7A1 NSMCE3 P4HA3 ZNF420 THAP8 GOLGA6L7 LOC100289650 ZNF850 ZNF566 LOC100289656 PDCD6IPP2 RASGRP4 TSLIG3C ZNF382 ZNF461 ZNF573 WHAMMP2 POLR2I TBCB CAPNS1 LOC644189
ZFP82 EIF3K MAP4K1 LGALS4 KMT2B KRTDAP DMKN SBSN TMEM147 GAPDHS LOC100506469 PSG10P GALNT15 UPK1A-AS1 UPK1A ETV2 ZBTB32 COX6B1 RBM42 HAUS5 SPRED3 GGN PSMD8 ZNF529 WDR87
LOC644554 ZFP30 ZNF571 FBL LOC100134317 LOC100631378 ZNF607 ZNF781 RYR1 LGALS7B CAPN12 LGALS7 WDR62 TIMM50 DLL3 SUPT5H LOC100129935 SELENOV EID2 EID2B LGALS13 HNRNPL RINL ECH1 FFAR2
HERC2 ATP4A LOC284412 ZNF383 ZNF585B ZNF585A GARRE1 LINC03103 TJP1 FBXO17 MRPS12 SARS2 NFKBIB CCER2 SIRT2 KCNK6 C19orf33 YIF1B CATSPERG SPINT2 PPP1R14A DPF1 ZNF546 PSMC4 ZNF780A
ZNF780B LEUTX DYRK1B LGALS14 CLC ZNF540 ZNF571-AS1 ZNF570 ZNF793 POTEG FBXO27 LGALS17A LGALS16 ENTREP2 GABRA5 KCTD15 ACTN4 PLEKHG2 RPS16 LOC100128682 FAAP24 CEP89 ACP7 PDCD2L ZNF302
GPI OCA2 LSM14A SIPA1L3 LINC00665 ZNF875 ZNF792 SCN1B GRAMD1A HPN FXYD3 LGI4 FXYD1 FXYD7 HPN-AS1 PDCD5 FAM187B NUDT19 RGS9BP ANKRD27 APBA2 PAK4 CEBPG PEPD CHST8
HAMP USF2 MIR5196 FFAR1 CD22 CNTNAP3B FXYD5 RHPN2 GPATCH1 NCCRP1 SYCN SCGB1B2P WTIP UBA2 CEBPA-DT SCGB2B2 LOC400684 SCGB2B3P CEBPA ZNF507 LINC00904 POTEM PCDHA10 LOC400685 ZNF569
ZNF527 LSR GABRB3 MAG IFNL2 SLC7A10 LRP3 MACROD2 LRFN1 GMFG TDRD12 ZFP36 MIR4530 MED29 PAF1 SAMD4B UQCRFS1 SLC7A9 ZNF30 HERC2P9 ZNF181 ZNF599 GTF2H3 IFNL3 TSHZ3
IFNL1 DPY19L3 NPAP1 POP4 C19orf12 WDR88 MIR4508 MKRN3 LOC100505835 LINC00906 FCGBP ZFP14 PWRN1 PLEKHF1 MIR5009 ZNF536 VSTM2B MIR211 MTMR10 FAN1 KLF13 LOC283710 TRPM1 CYFIP1 KATNBL1
GABRG3 BUB1 HERC2P10 PGBD4 EMC7 AVEN GJD2 CHRM5 LOC284395 OTUD7A LPCAT4 NUTM1 NOP10 EMC4 SLC12A6 GOLGA8A TUBGCP5 TMCO5B RANGRF SLC25A35 CNTROB TRAPPC1 LOC283683 NIPA2 PCDHA3
PCDHA2 PCDHA6 PCDHA1 PCDHA4 PCDHA5 PCDHA7 LINC00324 RAF1 URI1 AURKB CCNE1 ALOX12B MIR4314 ALOX15B GUCY2D SPDYE4 CCDC42 HES7 PCDHA8 PCDHA9 SNORA48 SENP3-EIF4A1 EIF4A1 SNORD10 SNORA67
KCNAB3 SOX15 CD68 MPDU1 GREM1 CHD3 SCARNA21 LOC284023 SENP3 TNFSF13 VAMP2 PER1 PFAS CTC1 ANP32AP1 ATP1B2 ZNF770 AQR ALOXE3 CYB5D1 KDM6B TMEM88 NAA38 ARHGEF15 NIPA1
ACTC1 RNF222 RPL26 KRABD2 LOC100128288 TMEM107 BORCS6 MIR4521 MFSD6L KANSL1-AS1 WRAP53 LINC02249 SAT2 FXR2 SHBG DERL2 C1QBP TNFSF12-TNFSF13 TNFSF12 RPL29P2 NLGN2 SPEM1 SPEM2 SLC35G6 POLR2A
CHRNB1 ZBTB4 ZAN TMEM102 FGF11 GOLGA8B LOC339166 MYH10 WHAMMP3 NDEL1 PIK3R6

Low copy number (204):
TOPBP1, POU2AF1, HNRNPD, KLHL6, HLCS, FAM225B, NAV3, C1orf94, SYN2, EOGT, RPL23AP7, CARMIL1, RHD, SEC22B, RNU6-71P, KCNH5, LOC642846, LOC100506085, ANKRD20A12P, PPIAL4G, RUMY4, CHL1, MYO9A, FAM74A4, ANKRD36B,
GLIDR, PRODH, GPC5, GSTM4, MIR5692A1, SOX14, CLDN18, MIR569, SLC2A2, DBR1, A4GNT, EIF5A2, PRR23B, FOXL2NB, FOXL2, PRR23A, RPL22L1, TRIM42, MRAS, ESYT3, PISRT1, BPESC1, GHSR, PPP1R2, TMEM212,
NBPF6, MRPS22, RBP2, RBP1, COPB2, ARMC8, NME9, PRR23C, PIK3CB, SPSB4, DNAJC27-AS1, SLC25A36, TRG-AS1, CEP70, NCEH1, TNFSF10, NMNAT3, FAIM, OPA1-AS1, OPA1, MGC2889, PLAAT1, ATP13A3, GP5, ATP13A3-DT,
CHODL, HES1, LINC00887, LOC647323, DPPA2P3, IL20RB, LSG1, DUSP22, FAM43A, ATP13A5, TNK2, CPN2, LRRC15, ZNF639, GNB4, MFN1, KCNMB3, C3orf36, SLC51A, HTR3D, ABCC5-AS1, DVL3, ABCF3, EIF2B5, HTR3E,
MAGEF1, TFRC, SRPRB, LOC390705, NCK1, SLC35G2, PLD1, FLJ46066, MCCC1, B3GNT5, LAMP3, MSL2, ATP11B, SNHG33, MIR4797, DLG1-AS1, TNIK, LINC01014, MIR551B, USP13, NDUFB5, MRPL47, ZMAT3, RYK, ZDHHC19,
ABCC5, PARL, ALG3, MIR1224, VWA5B2, CAMK2N2, RUVBL1, EIF4G1, SNORD66, PSMD2, CHRD, THPO, POLR2H, CLCN2, FAM131A, EPHB3, HTR3C, LOC100507391, HRG, SENP5, RNF168, UBXN7, SMCO1, EHHADH-AS1, TF,
NRROS, C3orf70, WDR53, CEP19, HSF2BP, PIGX, FBXO45, FAM66A, MAP6D1, TBCCD1, AHSG, CRYGS, FETUB, ADIPOQ-AS1, ADIPOQ, BDH1, AMOTL2, MIR4788, ANAPC13, KY, CEP63, LOC253573, PCYT1A, RAB7A, LOC653712,
ACAD9, PPP2R3A, ACTL6A, LINC00885, SEC61A1, AP2M1, FAM86HP, KLHL24, DLG1, TM4SF19, DYNLT2B, TM4SF19-DYNLT2B, KCNMB2, PAK2, EHHADH, NMRAL2P, LRRC77P, PDCD10, RPN1, LINC01565, MIR1248, SNORA81, SNORD2, SNORA4, SNORA63,
RFC4, EIF4A2, DCUN1D1, MIR922
